mitochondrial ATP-gated potassium channel complex
Macaca mulatta, Gene Ontology annotations

A protein-containing complex that is capable of the ATP-dependent diffusion of a potassium ion across the mitochondrial inner membrane.

Identifier: GO:0062157
Parent terms: is a potassium channel complex
Aspect: cellular component
Evidence codes: IEA electronic annotation

Genes annotated directly (2):
- ABCB8 (ATP binding cassette subfamily B member 8): part of, IEA
- CCDC51 (coiled-coil domain containing 51): part of, IEA
